Gene list: MP:0001183 overexpanded pulmonary alveoli
Species: Mus musculus
Database: Enrichr library MGI Mammalian Phenotype 2017
Set type: genes associated with a phenotype

Genes (30):
- Abcg1 (ATP binding cassette subfamily G member 1)
- Cby1 (chibby family member 1, beta catenin antagonist)
- Cebpg (CCAAT/enhancer binding protein gamma)
- Ctsa (cathepsin A)
- Efemp2 (epidermal growth factor-containing fibulin-like extracellular matrix protein 2)
- Eln (elastin)
- Errfi1 (ERBB receptor feedback inhibitor 1)
- Fbln1 (fibulin 1)
- Fbn1 (fibrillin 1)
- Foxp2 (forkhead box P2)
- Fut8 (fucosyltransferase 8)
- Hck (Hck proto-oncogene, Src family tyrosine kinase)
- Hoxa5 (homeobox A5)
- Hs6st1 (heparan sulfate 6-O-sulfotransferase 1)
- Itgb6 (integrin beta 6)
- Loxl1 (lysyl oxidase-like 1)
- Lrp2 (low density lipoprotein receptor-related protein 2)
- Ltbp4 (latent transforming growth factor beta binding protein 4)
- Lyst (lysosomal trafficking regulator)
- Mmp14 (matrix metallopeptidase 14 (membrane-inserted))
- Neurod1 (neurogenic differentiation 1)
- Npas3 (neuronal PAS domain protein 3)
- Rassf9 (Ras association (RalGDS/AF-6) domain family (N-terminal) member 9)
- Sftpc (surfactant associated protein C)
- Sftpd (surfactant associated protein D)
- Slc35c1 (solute carrier family 35, member C1)
- Smpd3 (sphingomyelin phosphodiesterase 3, neutral)
- Timp3 (tissue inhibitor of metalloproteinase 3)
- Tmtc3 (transmembrane and tetratricopeptide repeat containing 3)
- Wwtr1 (WW domain containing transcription regulator 1)
